# cell cortex region

Organism: Homo sapiens
Source: miEAA, miRPathDB GO Cellular component mature

microRNAs (1):
hsa-miR-331-3p
